Organism: Homo sapiens
Source: DisGeNET, all sources
Class: Disease or Syndrome

Score 0.3 or more (3):
- TCF4 (transcription factor 4)
- NRXN1 (neurexin 1)
- CNTNAP2 (contactin associated protein 2)

Score below 0.1, mostly text-mined (6):
- NEUROD1 (neuronal differentiation 1)
- ATR (ATR checkpoint kinase)
- FOXG1 (forkhead box G1)
- HTC2 (hypertrichosis 2 (generalized, congenital))
- MECP2 (methyl-CpG binding protein 2)
- PTEN (phosphatase and tensin homolog)

Disease: PITT-HOPKINS SYNDROME
UMLS: C1970431
